Organism: Homo sapiens
Source: Gene Ontology annotations
Aspect: molecular function
Evidence codes: IDA direct assay; IEA electronic annotation

Genes annotated directly (1):
- AADAT (aminoadipate aminotransferase): enables, IDA PMID:18620547; IEA

GO term: glycine:2-oxoglutarate transaminase activity
Catalysis of the reaction: glycine + 2-oxoglutarate = glyoxylate + L-glutamate.
Identifier: GO:0047958
Synonyms: glutamate-glyoxylate transaminase activity; glycine:2-oxoglutarate aminotransferase activity; L-glutamate:glyoxylate aminotransferase activity
Parent terms: is a amino acid transaminase activity
